Organism: Homo sapiens
Source: Enrichr library DisGeNET
Set type: genes associated with a disease
Resource: https://www.disgenet.org

Genes (165):
ABO, APC, ARHGAP45, ATM, AURKA, B3GAT1, BCHE, BMI1, BP14, BPI, C3, C3AR1, C5AR1, CASP1, CAV1, CCL5, CCR2, CCR5, CCR7, CD14, CD28, CD38, CD52, CLEC7A, CMA1,
COMMD3-BMI1, CSF3, CTLA4, CXCL8, CYLD, DAAM2, DBA2, DHFR, DHX15, FANCB, FANCD2, FCRL3, FOXP3, FUT2, GEM, GLCCI1, GPR135, GZMB, HCST, HGF, HLA-A, HLA-B, HLA-C, HLA-DOA, HLA-DPB1,
HLA-DQB1, HLA-DRB1, HLA-E, HMGB1, HMOX1, HPSE, HSPA1L, ICAM1, IFNA1, IFNA13, IFNG, IL10, IL10RB, IL17A, IL18, IL1A, IL1B, IL1RN, IL2, IL22, IL23R, IL2RA, IL32, IL33, IL4,
IL5, IL6, IMPDH1, INPP5D, ISG20, ITFG1, ITGA2, ITGA2B, ITGB7, JAK1, JAK2, KAT5, KIR2DL1, KIR2DS1, KIR2DS2, KIR2DS4, KIR3DL1, KIR3DL2, KIR3DS1, KLRC4-KLRK1, KLRK1, KRT14, KRT15, LINC01193, LTA,
MBL2, MBL3P, MBTPS1, METTL8, MFT2, MICA, MIR100, MIR146A, MIR155, MIR181A2, MIR26B, MIR29A, MIR30A, MIR34A, MIR374A, MIR377, MIR411, MIR671, MPO, MTHFR, NLRP3, NOD2, NR3C1, OAT, P2RX1,
P2RX2, P2RX3, P2RX4, P2RX5, P2RX6, P2RX7, P2RY1, P2RY2, P4HB, PECAM1, PPP1R2C, PRF1, PTAFR, PTPN22, PUM3, RBM45, RFC1, S1PR1, SCT, SELL, SLC19A1, SMPD1, STAT3, SUFU, TBCE,
TGFB1, TIPRL, TLR4, TLR9, TNF, TNFRSF1A, TNFRSF1B, TNFSF14, TNMD, TYMS, UGT2B17, VCAM1, VDR, VEGFA, VSIR

Set: Acute GVH disease
